Compounds and their targets, Probes & Drugs
Organism: Homo sapiens

PD227973: TGR (biochemical pActivity 4.35); AMPC (biochemical pActivity 4.4); LMNA (biochemical pActivity 4.45)
PD230025: TGR (biochemical pActivity 4.35); KMT2A (biochemical pActivity 4.2)
WAY-296988: TGR (biochemical pActivity 4.35); MAPK1 (biochemical pActivity 4.8); GAA (biochemical pActivity 4.45)
WAY-332044: TGR (biochemical pActivity 4.35); MAPT (biochemical pActivity 4.55); TP53 (biochemical pActivity 5.4)
PD228757: TGR (biochemical pActivity 4.35); MAPT (biochemical pActivity 4.78)
WAY-301240: TGR (biochemical pActivity 4.35); POLB (biochemical pActivity 4.25); AMPC (biochemical pActivity 5.25)
SORBIC ACID: TGR (biochemical pActivity 4.4)
WAY-329094: TGR (biochemical pActivity 4.4)
WAY-331869: TGR (biochemical pActivity 4.4)
WAY-332033: TGR (biochemical pActivity 4.4)
Butyl maleate: TGR (biochemical pActivity 4.4)
PD231371: TGR (biochemical pActivity 4.4)
WAY-305377: TGR (biochemical pActivity 4.4); ALDH1A1 (biochemical pActivity 4.65)
PD227719: TGR (biochemical pActivity 4.4); AMPC (biochemical pActivity 6.45); HSD17B10 (biochemical pActivity 4.6)
PD232264: TGR (biochemical pActivity 4.4); FBA (biochemical pActivity 4.5); NPSR1 (biochemical pActivity 5.6)
WAY-637476: TGR (biochemical pActivity 4.4); FTL (biochemical pActivity 4.5); MITF (cellular pActivity 4.95)
WAY-332070: TGR (biochemical pActivity 4.4); FTL (biochemical pActivity 4.75)
PD231618: TGR (biochemical pActivity 4.4); HPGD (biochemical pActivity 4.55); MAPK1 (biochemical pActivity 4.5)
WF-3681 : TGR (biochemical pActivity 4.4); KDM4E (biochemical pActivity 4.4)
PD011460: TGR (biochemical pActivity 4.4); KDM4E (biochemical pActivity 4.45)
PD228170: TGR (biochemical pActivity 4.4); POLB (biochemical pActivity 7.0); HPGD (biochemical pActivity 4.4)
PD228577: TGR (biochemical pActivity 4.4); TP53 (biochemical pActivity 6.3)
WAY-273657: TGR (biochemical pActivity 4.4); TSHR (biochemical pActivity 4.9)
PD229839: TGR (biochemical pActivity 4.42); POLB (biochemical pActivity 6.45)
WAY-347043: TGR (biochemical pActivity 4.45)
PD120749: TGR (biochemical pActivity 4.45)
PD226917: TGR (biochemical pActivity 4.45)
PD230745: TGR (biochemical pActivity 4.45)
PD229864: TGR (biochemical pActivity 4.45); ALDH1A1 (biochemical pActivity 4.55)
PD236779: TGR (biochemical pActivity 4.45); AMPC (biochemical pActivity 4.0)
PD227563: TGR (biochemical pActivity 4.45); AMPC (biochemical pActivity 5.05)
WAY-344385: TGR (biochemical pActivity 4.45); FFP (biochemical pActivity 4.4)
PD228184: TGR (biochemical pActivity 4.45); TP53 (biochemical pActivity 8.3)
ML101 Analog: TGR (biochemical pActivity 4.5)
PD226527: TGR (biochemical pActivity 4.5)
PD232513: TGR (biochemical pActivity 4.55)
PD217906: TGR (biochemical pActivity 4.55); DPP4 (biochemical pActivity 5.41; cellular pActivity 5.41)
CEFAZOLIN: TGR (biochemical pActivity 4.55); FFP (biochemical pActivity 4.1); FBA (biochemical pActivity 4.8)
Vitamin K: TGR (biochemical pActivity 4.55); FTL (biochemical pActivity 4.55); AMPC (biochemical pActivity 5.2)
ML174 Analog: TGR (biochemical pActivity 4.55); KMT2A (biochemical pActivity 5.5); MEN1 (biochemical pActivity 5.5)
